FAM117A
Homo sapiens, miEAA, NPInter mature

microRNAs (11):
hsa-miR-1321, hsa-miR-2909, hsa-miR-646, hsa-miR-1184, hsa-miR-1202, hsa-miR-4268, hsa-miR-650, hsa-miR-1207-3p, hsa-miR-1275, hsa-miR-623, hsa-miR-9-3p
